P-body (GO:0000932)
Drosophila melanogaster, FlyEnrichr library GO Cellular Component 2018

Set type: genes annotated to a Gene Ontology cellular component

Genes (36):
4E-T, CG10418, CG15262, CG17068, CG17768, CG9344, cup, DCP1, DCP2, Dcps, Dis3l2, Edc3, eIF4E1, exu, Ge-1, gw, jub, lig, LSm1, LSm3, me31B, Not1, Not3, PAN2, PAN3,
Patr-1, pcm, Polr2D, Polr2G, Pop2, Pos, Rcd-1, Rcd-1r, Rga, smg, stau
